Disease: Charcot-Marie-Tooth disease axonal type 2CC
Species: Xenopus laevis
Database: Alliance of Genome Resources disease annotations
Description: A Charcot-Marie-Tooth disease type 2 that has material basis in heterozygous mutation in the NEFH gene on chromosome 22q12.
Identifier: DOID:0110180
Synonyms: Charcot-Marie-Tooth neuropathy, type 2CC; CMT2CC
Parent terms: is a Charcot-Marie-Tooth disease type 2; is a autosomal dominant disease
Evidence codes: IEA electronic annotation

Associated genes (2):
- nefh.L (neurofilament heavy chain L homeolog): implicated via orthology, IEA based on NEFH (Hsa)
- nefh.S (neurofilament heavy chain S homeolog): implicated via orthology, IEA based on NEFH (Hsa)
